# spinal cord radial glial cell differentiation

Organism: Danio rerio
Source: Gene Ontology annotations
Aspect: biological process
Evidence codes: IMP mutant phenotype

The process in which neuroepithelial cells in the ventral neural tube acquire specialized structural and/or functional features of radial glial cells. Radial cell precursors differentiate into both neuronal cell types and mature radial glial cells. Mature radial glial cells regulate the axon growth and pathfinding processes that occur during white matter patterning of the developing spinal cord. Differentiation includes the processes involved in commitment of a cell to a specific fate.

Genes annotated directly (1):
- notch1a (notch receptor 1a): acts upstream of or within, IMP PMID:18627107

Identifier: GO:0021531
Synonyms: radial glial cell differentiation in spinal cord
Parent terms: is a cell differentiation in spinal cord; is a radial glial cell differentiation
